Organism: Homo sapiens
Source: CellMarker 2.0
Tissue: Bile duct
Condition: normal

Marker genes (2):
- FAP (fibroblast activation protein alpha): experiment (PMID 33431577)
- PDGFR-β: experiment (PMID 33431577)

Cell type: Fibroblast, Bile duct
Cell Ontology: CL:0000057
Papers: Placental growth factor promotes tumour desmoplasia and treatment resistance in intrahepatic cholangiocarcinoma. Gut 2021 (PMID 33431577)
